Gene list: Urolithiasis
Species: Homo sapiens
Database: Harmonizome dataset DISEASES Text-mining Gene-Disease Association Evidence Scores 2025
Description: presence of calculi in any part of the urinary system (Mammalian Phenotype Ontology, MP_0005360)
Set type: disease
Association: gene-disease associations from automated text-mining of biomedical literature
Measurement: association by text-mining

Genes (274):
AGXT, HOGA1, GRHPR, SLC2A9, SLC26A6, SLC7A9, PTH, SLC22A12, SLC26A1, SPP1, SLC3A1, UMOD, XDH, ALB, CASR, MOCOS, SLC13A2, CLDN14, NUMA1, CHRM3, AMBP, PHC3, SLC34A3, APRT, CRP,
SLC34A1, TRPV5, HAVCR1, CLCN5, REN, INS, OGA, SLC22A11, SLC26A7, CLDN16, SLC26A3, SLC22A8, SLC26A2, LCN2, MEN1, SLC17A3, SLC17A1, FGF23, GPT, MGP, F2, OAT, ACE, SLC13A1, IL6,
CST3, IL1B, CYP24A1, KL, HAO1, HPRT1, DGKH, ATP6V1B1, SLC26A11, TNF, SLC26A8, SLC22A13, AVP, ATP6V0A4, BGLAP, AHSG, PREPL, ADRA1A, CCL2, AQP2, CLDN19, B2M, SLC26A9, CDC73, EMP1,
PDILT, AOX1, RGS14, KLK3, RIMBP3, OCRL, ABCG2, GPX6, GPX2, GPX5, GPX8, GPX3, GPX7, POMC, PRODH2, PTHLH, AGT, TGFB1, CALCR, SLC26A4, IL18, SLC22A6, ADRA1D, KCNJ1, SLC4A1,
CXCL8, SLC5A2, FN1, UPK3A, ALPL, WNK4, SLC7A13, TSPY10, MINDY4, ORAI1, CFTR, AP2S1, SUOX, PPARG, TSPY3, PDZK1, ATP12A, ATP4A, GPN1, PCYT2, UPK2, AGXT2, LYZL1, UPK1B, UPK1A,
PTGS2, NOX4, KHK, CHRM4, S100A9, CKB, STAP2, GC, ABCC4, CKMT2, CKMT1B, WDR72, CKM, SLC12A3, CA9, F3, LMAN2, ZNF446, GAPDH, CYP27B1, SLC26A5, KRT20, SLC12A1, CEACAM4, GCG,
MMP10, NLRP3, PPARA, PHEX, SLC9A3, GGCX, DNAH8, CCDC121, HMOX1, SLC22A9, CASP3, PXDNL, CA2, PXDN, GPT2, CD44, SAYSD1, IL1A, NOS3, CDH1, EVI5L, COL4A4, SERPINA1, ADIPOQ, SLC4A9,
ENO1, ACTB, PDE5A, MMP9, KCNA3, MPO, TNFSF11, EPO, MEPE, SLC4A1AP, PNLIP, SHBG, GSR, MTOR, SLC4A2, SOX3, FABP1, CASP1, IGF1, MB, IFNG, GCM2, SLC22A7, KRT7, S100A12,
AMY2B, KNG1, AMY2A, AKT1, TLR4, FAM43A, CD4, NOX1, ADSL, CYBB, CYP3A4, LYZ, LDHA, SLC16A9, WNK1, GAST, APOE, BCAS3, CP, IL10, PAQR6, PRPS1, CAPG, LRP2, RUNX2,
UGGT2, LTF, AMY1B, PRL, GNA11, SLC4A4, APEH, PNP, CAV1, SUPT7L, BMP2, TRPV6, HLA-B, AVPR2, TP53, PROZ, ANXA1, PRPS1L1, MGAM, PPM1B, IL1RN, NGF, BSND, ACE2, EGF,
F12, LEP, LCTL, BCL2, OR9A2, DMP1, NFKB1, JUN, ESPN, COL4A3, KCNK5, IBSP, ITIH3, SPARC, FGFR3, CTRB2, ASB12, CEACAM5, LDHAL6B, ZNF512, CTRB1, CFH, SST, SI
